GO term: positive regulation of endodermal cell differentiation
Species: Rattus norvegicus
Database: Gene Ontology annotations
Description: Any process that activates or increases the frequency, rate or extent of endodermal cell differentiation.
Identifier: GO:1903226
Synonyms: positive regulation of endoderm cell differentiation; up regulation of endoderm cell differentiation; up regulation of endodermal cell differentiation; up-regulation of endoderm cell differentiation; up-regulation of endodermal cell differentiation; upregulation of endoderm cell differentiation
Parent terms: is a positive regulation of cell differentiation; is a regulation of endodermal cell differentiation
Regulates: positively regulates endodermal cell differentiation
Aspect: biological process
Evidence codes: IEA electronic annotation; ISO sequence orthology

Genes annotated directly (1):
- Macroh2a1 (macroH2A.1 histone): involved in, IEA; ISO
